Organism: Rattus norvegicus
Source: Gene Ontology annotations
Aspect: molecular function
Evidence codes: IDA direct assay

Genes annotated directly (1):
- Dld (dihydrolipoamide dehydrogenase): enables, IDA PMID:8981046

GO term: lipoamide binding
Binding to lipoamide, the functional form of lipoic acid in which the carboxyl group is attached to protein by an amide linkage to a lysine amino group.
Identifier: GO:0043544
Parent terms: is a sulfur compound binding
